RASD1 (Homo sapiens): relations recorded in MSigDB transcription factor motif sets

RASD1 has its expression controlled by BACH2; E4F1; FOXF2; FOXJ1; FOXO1; FOXO4; MECOM; PAX3.